Organism: Homo sapiens
Source: miEAA, NPInter mature

microRNAs (5):
hsa-miR-204-3p hsa-miR-211-3p hsa-miR-216a-3p hsa-miR-3681-3p hsa-miR-506-3p

microRNA set: NONHSAG020466
